Structure: adult hypocerebral ganglion
Species: Drosophila melanogaster
Database: Alliance of Genome Resources curated wild-type expression
Description: Ganglion of the adult nervous system, found between the esophagus and the aorta (Mahishi and Huetteroth, 2019). It is fused to the corpus cardiacum (Predel et al., 2004; Mahishi and Huetteroth, 2019) and is part of the adult ring gland (Hartenstein, 1993). It is connected to the tritocerebrum via the stomodeal nerve and receives sensory input from the esophagus, aorta and anterior midgut (Mahishi and Huetteroth, 2019). It contributes to the innervation of the crop (Hadjieconomou et al., 2020).
Identifier: FBbt:00004047
Synonyms: adult esophageal ganglion; adult pharyngeal ganglion; adult ventricular ganglion; HG; StG; stomodeal ganglion
Parent terms: is a hypocerebral ganglion; part of adult central nervous system; part of adult ring gland

Genes expressed here (3):
- ChAT (Choline acetyltransferase): (adult stage, in situ reporter) PMID:8586966
- Delta (delta): (embryonic stage, RNA in situ) PMID:16453806
- heca (headcase): (embryonic stage 15, in situ reporter) PMID:8575315
